mexico
Homo sapiens, Harmonizome dataset GeneRIF Biological Term Annotations

Set type: biological term
Association: gene-biological term associations from literature-supported statements describing functions of genes
Measurement: association by literature curation

Genes (47):
- APOB (apolipoprotein B)
- AS3MT (arsenite methyltransferase)
- ATXN10 (ataxin 10)
- BRCA1 (BRCA1 DNA repair associated)
- BRCA2 (BRCA2 DNA repair associated)
- CAPN10 (calpain 10)
- CASP1 (caspase 1)
- CD28 (CD28 molecule)
- COMT (catechol-O-methyltransferase)
- CRP (C-reactive protein)
- CYP1A1 (cytochrome P450 family 1 subfamily A member 1)
- CYP2C19 (cytochrome P450 family 2 subfamily C member 19)
- CYP2C9 (cytochrome P450 family 2 subfamily C member 9)
- CYP2D6 (cytochrome P450 family 2 subfamily D member 6 (gene/pseudogene))
- CYP2E1 (cytochrome P450 family 2 subfamily E member 1)
- CYP3A4 (cytochrome P450 family 3 subfamily A member 4)
- DRD4 (dopamine receptor D4)
- EFHC1 (EF-hand domain containing 1)
- FCGR3A (Fc gamma receptor IIIa)
- FMR1 (fragile X messenger ribonucleoprotein 1)
- G6PD (glucose-6-phosphate dehydrogenase)
- GPX3 (glutathione peroxidase 3)
- GSTM1 (glutathione S-transferase mu 1)
- GSTP1 (glutathione S-transferase pi 1)
- GSTT1 (glutathione S-transferase theta 1)
- IL10 (interleukin 10)
- IL12B (interleukin 12B)
- IL12RB1 (interleukin 12 receptor subunit beta 1)
- IL13 (interleukin 13)
- LDLR (low density lipoprotein receptor)
- MTHFR (methylenetetrahydrofolate reductase)
- NAT2 (N-acetyltransferase 2)
- OGA (O-GlcNAcase)
- ORM1 (orosomucoid 1)
- PINK1 (PTEN induced kinase 1)
- PON1 (paraoxonase 1)
- PPARG (peroxisome proliferator activated receptor gamma)
- PRKN (parkin RBR E3 ubiquitin protein ligase)
- PSEN1 (presenilin 1)
- PTGS2 (prostaglandin-endoperoxide synthase 2)
- SERPINA1 (serpin family A member 1)
- SERPINE1 (serpin family E member 1)
- SLC6A4 (solute carrier family 6 member 4)
- TNF (tumor necrosis factor)
- TP53 (tumor protein p53)
- TPMT (thiopurine S-methyltransferase)
- WDR72 (WD repeat domain 72)
